IL12A (Homo sapiens): relations recorded in curated interaction databases

IL12A interacts with ACTA2 (BioGRID) [PMID 33961781]; CD28 (HPRD) [PMID 7516408]; COL14A1 (IntAct/BioGRID) [PMID 28514442, 33961781]; CXCL8 (HPRD) [PMID 16862120]; EBI3 (IntAct/DIP/HPRD) [PMID 934235, 18033300]; F11R (IntAct/BioGRID) [PMID 28514442, 33961781]; FSTL1 (IntAct/BioGRID) [PMID 28514442, 33961781]; IL12B (BIND/IntAct/DIP/BioGRID/HPRD) [PMID 7527811, 10779781, 10899108, 11114383]; IL12RB1 (IntAct/DIP) [PMID 8943050, 11114383]; IL12RB2 (DIP) [PMID 8943050]; RAB3B (IntAct/BioGRID) [PMID 28514442]; S100P (BioGRID) [PMID 36233301]; SPDL1 (IntAct/BioGRID) [PMID 28514442, 33961781]; WASF1 (HPRD) [PMID 16862120].
IL12A is in a complex with IL12B (CORUM) [PMID 7527811, 9498755, 10899108, 12948519]; IL12RB1 (CORUM) [PMID 9498755, 12948519, 15561601]; IL12RB2 (CORUM) [PMID 9498755, 12948519, 15561601].